Disease: germ cell cancer
Species: Homo sapiens
Database: Alliance of Genome Resources disease annotations
Description: A cell type cancer that has material basis in abnormally proliferating cells derives from germ cells.
Identifier: DOID:2994
Synonyms: germ cell cancers; malignant tumor of the germ cell
Parent terms: is a cell type cancer; is a Gonadal Tissue Neoplasms
Child terms with annotated genes: endodermal sinus tumor (5); ovarian germ cell cancer (1); germ cell and embryonal cancer (39); germinoma (38); mixed germ cell cancer (2); seminoma (32); testicular germ cell cancer (1); embryonal cancer (13)
Evidence codes: IEA electronic annotation

Associated genes (12):
- NDST3 (N-deacetylase and N-sulfotransferase 3): implicated via orthology, IEA based on sfl (Dme)
- ALPP (alkaline phosphatase, placental): implicated via orthology, IEA based on PHO8 (Sce)
- NDST1 (N-deacetylase and N-sulfotransferase 1): implicated via orthology, IEA based on sfl (Dme)
- NDST2 (N-deacetylase and N-sulfotransferase 2): implicated via orthology, IEA based on sfl (Dme)
- ALPG (alkaline phosphatase, germ cell): implicated via orthology, IEA based on PHO8 (Sce)
- ALPI (alkaline phosphatase, intestinal): implicated via orthology, IEA based on PHO8 (Sce)
- SNRPB2 (small nuclear ribonucleoprotein polypeptide B2): implicated via orthology, IEA based on snf (Dme)
- ALPL (alkaline phosphatase, biomineralization associated): implicated via orthology, IEA based on PHO8 (Sce)
- NDST4 (N-deacetylase and N-sulfotransferase 4): implicated via orthology, IEA based on sfl (Dme)
- EXT1 (exostosin glycosyltransferase 1): implicated via orthology, IEA based on ttv (Dme)
- SNRPA (small nuclear ribonucleoprotein polypeptide A): implicated via orthology, IEA based on snf (Dme)
- EXTL1 (exostosin like glycosyltransferase 1): implicated via orthology, IEA based on ttv (Dme)

Further genes annotated to more specific terms (69):
- JUP (junction plakoglobin)
- FOXO3 (forkhead box O3)
- CCND2 (cyclin D2)
- TERT (telomerase reverse transcriptase)
- KIT (KIT proto-oncogene, receptor tyrosine kinase)
- DNAAF1 (dynein axonemal assembly factor 1)
- MGP (matrix Gla protein)
- MMP2 (matrix metallopeptidase 2)
- SMAD4 (SMAD family member 4)
- FHIT (fragile histidine triad diadenosine triphosphatase)
- FGFR2 (fibroblast growth factor receptor 2)
- SMARCB1 (SWI/SNF related BAF chromatin remodeling complex subunit B1)
- PDGFRA (platelet derived growth factor receptor alpha)
- FAS (Fas cell surface death receptor)
- CHEK2 (checkpoint kinase 2)
- KISS1 (KiSS-1 metastasis suppressor)
- FGF8 (fibroblast growth factor 8)
- MLH1 (mutL homolog 1)
- CTNNB1 (catenin beta 1)
- BRAF (B-Raf proto-oncogene, serine/threonine kinase)
- NME1 (NME/NM23 nucleoside diphosphate kinase 1)
- GPC3 (glypican 3)
- VEGFA (vascular endothelial growth factor A)
- ANG (angiogenin)
- INHA (inhibin subunit alpha)
- CCNA2 (cyclin A2)
- IGF2 (insulin like growth factor 2)
- NME2 (NME/NM23 nucleoside diphosphate kinase 2)
- PITX2 (paired like homeodomain 2)
- TOP6BL (TOP6B like initiator of meiotic double strand breaks)
- MSH2 (mutS homolog 2)
- ST14 (ST14 transmembrane serine protease matriptase)
- RB1 (RB transcriptional corepressor 1)
- ZNF354A (zinc finger protein 354A)
- PGM3 (phosphoglucomutase 3)
- PCNA (proliferating cell nuclear antigen)
- PLAAT3 (phospholipase A and acyltransferase 3)
- WNT2B (Wnt family member 2B)
- POU5F1 (POU class 5 homeobox 1)
- SLC67A1 (solute carrier family 67 member 1)
- AMHR2 (anti-Mullerian hormone receptor type 2)
- DICER1 (dicer 1, ribonuclease III)
- HMBS (hydroxymethylbilane synthase)
- TSPY1 (testis specific protein Y-linked 1)
- MEI1 (meiotic double-stranded break formation protein 1)
- XRCC1 (X-ray repair cross complementing 1)
- PDGFRB (platelet derived growth factor receptor beta)
- AFP (alpha fetoprotein)
- HRAS (HRas proto-oncogene, GTPase)
- TIMP3 (TIMP metallopeptidase inhibitor 3)
- PRMT5 (protein arginine methyltransferase 5)
- EFTUD2 (elongation factor Tu GTP binding domain containing 2)
- FASLG (Fas ligand)
- DND1 (DND microRNA-mediated repression inhibitor 1)
- CDKN2A (cyclin dependent kinase inhibitor 2A)
- CGA (glycoprotein hormones, alpha polypeptide)
- SALL4 (spalt like transcription factor 4)
- KHDC3L (KH domain containing 3 like, subcortical maternal complex member)
- H19 (H19 imprinted maternally expressed transcript)
- NLRP7 (NLR family pyrin domain containing 7)
- KRAS (KRas proto-oncogene, GTPase)
- KCNQ1 (potassium voltage-gated channel subfamily Q member 1)
- KCNE1 (potassium voltage-gated channel subfamily E regulatory subunit 1)
- BAX (BCL2 associated X, apoptosis regulator)
- INSR (insulin receptor)
- PDGFB (platelet derived growth factor subunit B)
- PDPN (podoplanin)
- PGM1 (phosphoglucomutase 1)
- TYMP (thymidine phosphorylase)
